microRNA set: Tmprss3
Species: Mus musculus
Database: miEAA, miRTarBase mature

microRNAs (5):
mmu-miR-654-3p, mmu-miR-1894-5p, mmu-miR-466q, mmu-miR-190b-5p, mmu-miR-190a-5p
